# secretory granule localization

Organism: Homo sapiens
Source: miEAA, miRPathDB GO Biological process mature

microRNAs (7):
hsa-miR-7852-3p, hsa-miR-7160-3p, hsa-miR-9-5p, hsa-miR-493-3p, hsa-miR-29b-3p, hsa-miR-32-5p, hsa-miR-1296-5p
